Organism: Rattus norvegicus
Source: Gene Ontology annotations
Aspect: molecular function
Evidence codes: IEA electronic annotation; ISO sequence orthology

Genes annotated directly (5):
- Metap1: enables, IEA; ISO
- Rnpepl1 (arginyl aminopeptidase like 1): enables, ISO
- Metap2: enables, IEA
- Metap1d: enables, IEA
- Actmap (actin maturation protease): enables, IEA; ISO

GO term: initiator methionyl aminopeptidase activity
Catalysis of the release of N-terminal initiator methionine from peptides.
Identifier: GO:0004239
Parent terms: is a aminopeptidase activity
